CDKL4 (cyclin dependent kinase like 4)
Homo sapiens, KEA3, GTEx.coexp library

Content: genes co-expressed with the kinase across GTEx samples

Co-expressed genes (300):
ABCA17P, ABHD1, ACRV1, ACSBG2, ACTL7A, ACTL9, ACTRT2, ACTRT3, ADAD1, ADAM21, ADAM29, ADAM32, AFG1L, AGBL2, ANKRD42, ARMC3, ASB17, AXDND1, BANF2, BOD1L2, BOLL, BPIFA3, BSN-DT, BTG4, C11orf65,
C16orf82, C16orf90, C16orf95, C1orf141, C1orf56, C9orf43, CABYR, CALR3, CAPZA3, CATSPER3, CATSPERD, CATSPERE, CATSPERT, CATSPERZ, CCDC136, CCDC157, CCDC181, CCDC185, CCDC188, CCDC196, CCDC27, CCDC33, CCDC34, CCDC70, CCDC74A,
CCDC74B, CCDC83, CCDC87, CCDC89, CCDC91, CCT6B, CDKL3, CENPS, CETN3, CFAP107, CFAP184, CFAP206, CFAP221, CFAP276, CFAP300, CFAP53, CFAP57, CFAP97D1, CFAP99, CHCT1, CIB4, CIBAR1, CIMIP2A, CIMIP4, CIMIP6,
CNBD2, COX8C, CPA5, CRISP2, CSMD2-AS1, CST13P, CT75, DAB1-AS1, DAW1, DBIL5P, DCC, DDI1, DDX25, DEUP1, DHX57, DNAAF8, DNAH14, DNAI1, DNAI3, DNAI7, DNAJC5G, DPCD, DRC1, DRC10, DRC2,
DRC5, DSCR8, DYNLRB2, EFCAB10, EFCAB6, EIF4G3, ELP5, EQTN, ERICH2, FAM186B, FAM217A, FAM229B, FAM230I, FAM81B, FANK1, FBXO15, FBXO24, FHAD1, FNDC8, FSCB, FTMT, GALNTL5, GARIN1B, GARIN5A, GDF9,
GK2, GKAP1, GLB1L, GPR135, GPX4, GRK4, GSG1, GTSF1L, HSF2BP, IFI27L1, IFT22, IFT88, IGSF11-AS1, IQCF1, IQCF3, IQCH, IQUB, IRGC, IZUMO2, KDM4D, KIF17, KIF9, KLHDC9, KLHL10, LARGE-AS1,
LCA5L, LEF1-AS1, LEKR1, LEMD1, LIAT1, LIN28B, LINC00635, LINC00654, LINC00927, LINC01304, LINC02901, LMNTD1, LRRC18, LRRC27, LRRC36, LRRC73, LRRC9, LRRD1, LRRIQ1, LRRIQ3, LRTOMT, LYZL1, LYZL2, MAEL, MARCHF10,
MARCHF11, MDH1B, MEIG1, MEIOC, MFF, MISFA, MLF1, MNS1, MORN2, MROH2B, NDUFAF3, NKAPL, NME5, NRAV, NT5C1B, OAZ3, ODAD2, ODAD4, ODF1, ODF2, OSCP1, PACRG, PAPOLB, PCSK4, PDCL2,
PDHA2, PFN4, PGK2, PHF7, PIERCE1, PIH1D2, PIPSL, PJVK, PLCZ1, PPM1E, PPP1R2B, PPP1R42, PRPS1L1, PRR19, PRSS54, RBMXL2, RFPL3S, RGS22, RGSL1, RIBC1, RIBC2, RNF148, RNF32, ROPN1B, RUVBL2,
SAMD15, SAXO4, SAXO5, SEPTIN12, SLC38A7, SLC9B1, SLC9C2, SLCO6A1, SMG7-AS1, SMKR1, SOX30, SPA17, SPACA1, SPACA7, SPAG6, SPATA12, SPATA17, SPATA18, SPATA20, SPATA24, SPATA31G1, SPATA33, SPATA4, SPATA46, SPATA7,
SPATS1, SPESP1, SPMIP4, SRRM5, ST7-OT4, STKLD1, STPG1, SUN3, TBATA, TBC1D21, TBL2, TCP10L, TCP11, TEKT2, TEKT3, TEKT5, TEX26, TEX55, TMCO2, TMCO5A, TMEM232, TMEM270, TPD52L3, TRIM36, TSACC,
TSGA10, TSNAXIP1, TTC21A, TTC23L, TTC29, TTLL10, TTLL6, TULP2, UBE2U, UBL4B, UBQLN3, VWA3B, WBP2NL, WDR93, YBX2, ZC2HC1C, ZC3H11D, ZFAND4, ZMYND12, ZNF473, ZNF541, ZNF546, ZNHIT2, ZPBP, ZSWIM2
